cystic duct
Danio rerio, FishEnrichr library Phenotype GeneRIF Predicted zscore

Set type: genes predicted for the term from their co-expression with genes already linked to it

Genes (64):
apela, znf148, ddx39ab, jam2a, slc43a1a, tmem67, pgr, ruvbl1, sycp1, cfap53, dnaaf4, slc2a10, fbl, prok2, e2f7, drc4, elavl2, snai1a, dkc1, ttll3, odad3, ttk, mustn1a, foxi1, fam49a,
med10, gsdf, stk36, dvl2, daw1, nqo1, snu13b, ift56, kif17, fzd7b, mdm2, asb11, irag2, ezh2, nusap1, foxj1a, brd2a, cfap298, rasl11b, esco2, ncln, cetn4, aspm, cdkn1bb, cdkl1,
ehd1b, cep72, dmrt1, kri1, bbip1, selenoh, ruvbl2, dzip1l, ahi1, rac1a, aldh1a2, oc90, piwil1, rnf213a
